microRNA set: C-acetyltransferase activity (GO:0016453)
Species: Homo sapiens
Database: miEAA, GO Annotations indirect mature

microRNAs (4):
hsa-miR-1260b, hsa-miR-21-5p, hsa-miR-23b-3p, hsa-miR-9-5p
